# muscle, small intestine

Organism: Homo sapiens
Source: Human Reference Atlas ASCT+B tables
Organ: small intestine

Protein markers (1):
ACTA1

Located in: submucosal plexus of Meissner; muscularis mucosa; submucosa; muscularis externa; myenteric plexus of Auerbach; circular/longitudinal muscle
